SP9 (Sp9 transcription factor)
Homo sapiens, ChEA3 tissue library, circulatory

Content: genes co-expressed with the factor in samples of this tissue

Co-expressed genes (300):
RP11-756P10.7, SBSN, CLEC2A, BRINP1, CCN5, AC092718.1, RP3-354N19.1, FLYWCH1P1, AP000457.2, RP11-228G3.1, RP11-757O6.7, RP11-824M15.3, FAM90A6P, RP11-432M8.12, PPL, OR1N1, BOD1P1, OR10G5P, HAO2, E2F3P2, AIG1, CYP19A1, SERPINB3, KLF8P1, NR0B1,
GRPEL2P1, RP11-152F13.10, AC103563.7, OR2M1P, MMP27, PHB1P21, OR2A1, PRKAG3, IRX1, RP11-408E5.6, RP11-379P1.4, CTD-2547E10.3, UBE2Q2P4Y, UBE2Q2P5Y, OR5H7P, SPATA20P1, TNNC2, LGR6, RP11-702M1.2, RP13-39P12.2, ZSWIM1, RPTN, TOPORSLP, SPTBN4, OR2B7P,
OR13F1, CDON, RP11-1H15.1, QRSL1P2, ZBTB7C, ELOA3BP, ROR2, RP11-507K12.1, IGKV2OR2-10, STON2, RP11-863N1.4, RP11-439M15.1, KCNK15, DNM1P47, SNURF, CH17-39B16.2, OR4C49P, RP11-347H15.1, ENPP7P1, RP11-37O16.8, AC127070.1, OR1H1P, OR13C4, GPR79P, PNMA8B,
KCND2, PAMR1, RP3-455E7.1, AOX1, DRD1, ADAM24P, FAT3, AC005086.3, YBX1P7, UNGP3, RP11-1236K1.8, PCDH18, RIMKLBP2, KCNJ12, RP11-644F5.12, TP63, ENPP2, RP11-476I15.5, RP11-638L3.2, NEK4P1, RP11-395C17.1, AC090625.1, SERPINB4, EEPD1, SNX29P1,
OR13E1P, CTSK, HSD3B7, AKR1E2, LCNL1, OR56B3P, GRIA3, TAS1R3, ENPP7P12, RXFP4, CYP4F23P, FRRS1, RP13-619I2.2, MYBPH, RP11-432M8.3, RP11-498M14.2, EML2, FAM106DP, OR52E1, RP11-403I13.4, KRT8P19, DNM1, ACTG1P10, PSG6, AC130360.8,
ADCY3, HSPA1B, AC008171.1, RP11-506H20.2, TBX15, CTSL, POR, CACNA1G, RP11-458D21.5, RP11-343C2.9, TWIST1, RP11-231C18.3, CSPG4P5, PRKG2, RP3-344J20.3, CTSLP8, RIMBP3, RTL1, CTD-2535L24.2, RP11-293K19.1, CHI3L1, AC003989.4, HMGN2P35, AC003005.4, MTATP6P7,
RP11-465I4.3, USP17L11, RP11-113A11.3, PSG10P, GPR78, RP11-420K14.2, MAB21L1, ADAM1A, UQCRBP3, IL36R, OR5BJ1P, RP11-781M16.1, HTR2B, PLEKHF1, SDHAP1, AC006195.2, FZD1, RPL37P3, FAIM2, AKAP8P1, AC012362.3, OLFML1, SMYD3, SERPINA7, RP11-822E23.4,
ELOBP4, PCNPP4, ASAP3, GH2, SLC9A9, INMT, C22orf31, HTATSF1P2, SLC1A7, KANK2, PKD1L2, GPR137C, AP002530.2, SLC43A1, SKP2, OSR1, AC130360.7, CFD, RP11-175B9.2, AP004289.1, CTB-159G17.4, RP5-862P8.3, EIF3KP1, PTGFR, RP1-179P9.3,
RP11-603K19.1, LSM1P2, LAMA1, SCG2, AC023908.1, ERGIC3, RP13-580B18.2, RAB3IL1, OR2A14, MRPS16P3, RP11-98J23.2, TMEM119, VPS16, CTC-344H19.6, EIF1AD, RP11-347C18.4, CLCA2, MCHR1, RP11-3B7.7, PDGFRB, ATP8B2, RP11-122G18.9, FAM149A, PCDHA6, DHX38,
RP11-57A19.6, RP11-49K24.9, RP11-20I23.1, MARK2P14, OR10T1P, VN1R2, AIP, SLC1A6, OR6L2P, DMKN, PLA2G6, ALPL, ADORA1, RP11-432M8.2, MARK2P13, PDGFD, NTN3, AC005779.2, RP11-231C14.6, KHDRBS3, AC018735.1, USP17L1, GLDN, AF196972.3, IFT122,
ART5, PDZRN3, SDHAP2, RP11-616K22.1, AC010642.2, ZNF324B, ADCY8, ADH5, RP11-432L12.1, GAPDHP47, CDC14B, TRIM67, CDHR3, AQP11, SIM1, CSNK1G2P1, RP11-45M22.4, DPYD, RBM14-RBM4, TK2, AC003002.6, CTC-273B12.7, SLC27A1, TMX2P1, RUBCNL,
RP1-62D2.4, PCGF1, IFT140, RP3-465N24.5, GYPC, SLC66A3, AC125232.1, RAB5CP1, RP11-108M11.3, HSF4, PLA2G10, RP5-1024G6.9, CPZ, SLC1A2, TRIM51JP, FAM20A, CLDN23, ZMAT5, RP11-367O10.1, STAT2, ACTG1P14, RP11-95P9.1, EIF4EP2, SLC39A2, TWIST2
